# Auditory Perception

Organism: Homo sapiens
Source: Harmonizome dataset HuGE Navigator Gene-Phenotype Associations
Set type: phenotype
Association: gene-phenotype associations by automated GWAS curation
Measurement: genetic association by text-mining

Genes (10):
APOE, BDNF, COMT, FOXP2, GJB2, GJB6, GRM7, PPP1R1B, SLC6A3, SLC6A4
